negative regulation of protein localization to lysosome
Rattus norvegicus, Gene Ontology annotations

Any process that stops, prevents or reduces the frequency, rate or extent of protein localization to lysosome.

Identifier: GO:0150033
Parent terms: is a regulation of protein localization to lysosome; is a negative regulation of protein localization
Regulates: negatively regulates protein localization to lysosome
Aspect: biological process
Evidence codes: ISO sequence orthology; ISS sequence or structural similarity

Genes annotated directly (2):
- Akt1 (AKT serine/threonine kinase 1): involved in, ISS; ISO
- Rock2 (Rho-associated coiled-coil containing protein kinase 2): involved in, ISO
